# pharyngeal muscle development (GO:0043282)

Organism: Danio rerio
Source: FishEnrichr library GO Biological Process GeneRIF Predicted zscore
Set type: genes predicted for the term from their co-expression with genes already linked to it

Genes (94):
- ackr3b (atypical chemokine receptor 3b)
- ajuba (ajuba LIM protein)
- alcamb (activated leukocyte cell adhesion molecule b)
- amotl2a (angiomotin like 2a)
- arf1 (ARF GTPase 1)
- boc (BOC cell adhesion associated, oncogene regulated)
- cad (carbamoyl-phosphate synthetase 2, aspartate transcarbamylase, and dihydroorotase)
- carm1 (coactivator associated arginine methyltransferase 1)
- cdh2 (cadherin 2, type 1, N-cadherin (neuronal))
- cdkn1ca (cyclin dependent kinase inhibitor 1Ca)
- cdon (cell adhesion associated, oncogene regulated)
- cemip2 (cell migration inducing hyaluronidase 2)
- col18a1a (collagen type XVIII alpha 1 chain a)
- col1a1a (collagen, type I, alpha 1a)
- col2a1b (collagen, type II, alpha 1b)
- col4a5 (collagen type IV alpha 5 chain)
- col4a6 (collagen, type IV, alpha 6)
- crabp2a (cellular retinoic acid binding protein 2, a)
- creb3l2 (cAMP responsive element binding protein 3 like 2)
- dcaf7 (ddb1 and cul4 associated factor 7)
- dla (deltaA)
- dld (deltaD)
- dlx1a (distal-less homeobox 1a)
- dlx2a (distal-less homeobox 2a)
- dlx3b (distal-less homeobox 3b)
- dlx5a (distal-less homeobox 5a)
- efnb2b (ephrin B2b)
- epha4a (eph receptor A4a)
- ephb4b (eph receptor B4b)
- ewsr1a (EWS RNA binding protein 1a)
- fbn3 (fibrillin 3)
- fgf3 (fibroblast growth factor 3)
- fgfr2 (fibroblast growth factor receptor 2)
- foxc1a (forkhead box C1a)
- foxc1b (forkhead box C1b)
- frem1b (Fras1 related extracellular matrix 1b)
- fzd2 (frizzled class receptor 2)
- fzd7a (frizzled class receptor 7a)
- gbx2 (gastrulation brain homeobox 2)
- gli1 (GLI family zinc finger 1)
- gli2a (GLI family zinc finger 2a)
- gli2b (GLI family zinc finger 2b)
- gpc4 (glypican 4)
- gsc (goosecoid)
- hapln1a (hyaluronan and proteoglycan link protein 1a)
- hes1 (hes family bHLH transcription factor 1)
- hey1 (hes related family bHLH transcription factor with YRPW motif 1)
- hgfa (hepatocyte growth factor a)
- hmcn2 (hemicentin 2)
- hoxd4a (homeobox D4a)
- id1 (inhibitor of DNA binding 1, HLH protein)
- igf2bp1 (insulin like growth factor 2 mRNA binding protein 1)
- inppl1a (inositol polyphosphate phosphatase like 1a)
- isl2a (ISL LIM homeobox 2a)
- ism1 (isthmin 1)
- itga8 (integrin subunit alpha 8)
- jam3b (junctional adhesion molecule 3b)
- lamb1a (laminin subunit beta 1a)
- mdka (midkine a)
- meis1b (Meis homeobox 1 b)
- meis3 (myeloid ecotropic viral integration site 3)
- meox1 (mesenchyme homeobox 1)
- mmp14a (matrix metallopeptidase 14a (membrane-inserted))
- net1 (neuroepithelial cell transforming 1)
- nkx2.7 (NK2 transcription factor related 7)
- nog1 (noggin 1)
- nog2 (noggin 2)
- notch3 (notch receptor 3)
- nr2f1a (nuclear receptor subfamily 2, group F, member 1a)
- nr2f1b (nuclear receptor subfamily 2, group F, member 1b)
- pard6gb (par-6 family cell polarity regulator gamma b)
- pax9 (paired box 9)
- pcdh18b (protocadherin 18b)
- pdgfra (platelet-derived growth factor receptor, alpha polypeptide)
- plod1a (procollagen-lysine, 2-oxoglutarate 5-dioxygenase 1a)
- s1pr1 (sphingosine-1-phosphate receptor 1)
- sec31a (SEC31 homolog A, COPII coat complex component)
- selenon (selenoprotein N)
- serpinh1b (serpin peptidase inhibitor, clade H (heat shock protein 47), member 1b)
- smad1 (SMAD family member 1)
- smarca4a (SWI/SNF related BAF chromatin remodeling complex subunit ATPase 4a)
- smo (smoothened, frizzled class receptor)
- sox2 (SRY-box transcription factor 2)
- sox5 (SRY-box transcription factor 5)
- sox9a (SRY-box transcription factor 9a)
- sparc (secreted protein, acidic, cysteine-rich (osteonectin))
- sulf1 (sulfatase 1)
- tbx2b (T-box transcription factor 2b)
- tfap2a (transcription factor AP-2 alpha)
- vangl2 (VANGL planar cell polarity protein 2)
- wls (Wnt ligand secretion mediator)
- wnt5b (wingless-type MMTV integration site family, member 5b)
- yap1 (Yes1 associated transcriptional regulator)
- ybx1 (Y box binding protein 1)
